GO term: protein-L-isoaspartate (D-aspartate) O-methyltransferase activity
Species: Gallus gallus
Database: Gene Ontology annotations
Description: Catalysis of the reaction: S-adenosyl-L-methionine + protein L-beta-aspartate = S-adenosyl-L-homocysteine + protein L-beta-aspartate methyl ester.
Identifier: GO:0004719
Parent terms: is a S-adenosylmethionine-dependent methyltransferase activity; is a protein carboxyl O-methyltransferase activity
Aspect: molecular function
Evidence codes: IBA biological aspect of ancestor; IEA electronic annotation; ISS sequence or structural similarity

Genes annotated directly (3):
- PCMT1 (protein-L-isoaspartate (D-aspartate) O-methyltransferase): enables, IEA; IBA; ISS
- PCMT1L (protein-L-isoaspartate (D-aspartate) O-methyltransferase): enables, IEA; IBA
- PCMTD1 (protein-L-isoaspartate (D-aspartate) O-methyltransferase domain containing 1): enables, IBA
